GATA3 21878914 ChIP-Seq MCF-7 Human
Homo sapiens, Enrichr library ChEA 2022

Study: PMID:21878914
Set type: target genes near binding peaks of a transcription factor in ChIP experiments
Resource: https://maayanlab.cloud/chea3/

Genes (1574):
NDUFS5, RPS29, GNGT1, COL28A1, POU6F1, SPHK1, CACNG5, SNX3, RALGAPA2, RGS8, COX7A2, EFR3B, CEACAM18, PNMA2, FRMD4B, TMEM107, DAGLB, TMPRSS13, KRT222, OR7C2, SLIT3, EHF, NINJ1, AGR2, ZNF627,
SERGEF, TNFRSF9, DEFB115, IL22RA1, CADPS, PODNL1, DGAT2, OR4K17, SMARCC2, PKIB, CCDC63, SIGLEC8, TSPAN11, HDDC2, NOXO1, CRH, SOX1, PFDN2, DAZAP2, CCDC6, ATP10B, BRWD1, ZNF610, MED16, BMP8B,
WWP1, BTN3A1, EGR4, XRCC1, RGS11, DENND4A, PUS7, FGL1, ABHD2, POLR2J2, EPB41L5, ADRB2, PDE4C, FBXO38, PIP4K2B, GPCPD1, NPHS2, ACSM3, FAM89B, PEX1, OR3A3, PNPLA3, ZDBF2, IQGAP2, ZIC3,
UGT1A10, LEKR1, DOC2A, INSL6, CLEC5A, CCR8, SLCO1A2, ATP11B, SYCN, RGS3, LARP4, ITPR1, ARGLU1, ZMYND11, ZNF662, PGBD3, RINT1, VASH1, KRTAP20-3, GOLGA6D, ARL2, LIFR, GAR1, UBE4B, UNC13D,
TRUB2, CHST4, KLHL11, DEDD, CDK18, GPAT2, CEACAM19, RAB6A, SH3KBP1, EYA2, TMEM31, WAC, MKRN1, GPR20, DNAH2, SAMHD1, HMGCS1, CSRNP2, ZNF599, GOLT1A, GIMAP5, KIR3DL2, PSG11, PIGM, PTPRCAP,
JAKMIP2, DPT, NTNG2, CCDC152, UVRAG, SYT2, AGTR1, ZBTB41, MMP24, HLF, CIDEC, NRP1, SCPEP1, ADAM22, CHST3, ALPL, AQP11, PSMA4, SERPINA1, WNT4, DLC1, PAGE5, TLR8, BLCAP, ABCC4,
NCOA3, BTD, GRWD1, DMP1, GPNMB, CDH6, TIGIT, PEF1, SDS, ALDH3A1, ZNF92, UQCRHL, CDKN1B, ARL17A, CMBL, PGLYRP4, KIF17, LYZL1, NOM1, GIMAP2, ZNF174, CKAP2L, FNDC3A, OGDH, MPZL3,
CLCA4, SMCR8, OR1L4, FOXI3, MRGPRD, EIF2S3, TXNDC15, MNAT1, KIF21B, TTC7B, SYT3, VANGL2, NACC1, SEMA3D, BHLHE40, TNP1, KLHL38, CDH22, TMEM174, U2AF2, MYL7, OR4E2, SAMD7, FFAR1, PODXL,
ACTR2, HEXIM2, OR10A7, DKKL1, TPX2, CHD6, PRKD3, GLP1R, STXBP3, CLK1, DKK3, EFEMP2, DNAJA1, PSEN1, CDYL, OSTN, SCYL1, DLAT, S100A8, FIGNL2, PDS5B, IRX5, TMEM120B, MAL2, CDK6,
TP73, DCAF13, GUCY2D, GDPD5, RBM17, XCR1, FGFBP2, SERINC2, CAMK1G, NCKAP1L, PLAU, UBE2L3, PROCR, RFC3, DDX59, XRN1, LYPD5, MICAL1, MAP3K14, STARD5, ATF3, MED25, ALPK3, MCAT, AFP,
EXO1, VPS26A, CAMKK2, GOLPH3, G3BP1, NANS, RGS2, SYNE1, VWA5B2, UNCX, MPV17L2, DR1, SLC12A4, FOXI1, DZIP1L, CLDND1, UBASH3A, RAET1E, POR, IFI27L2, CCDC85A, ACBD5, SGSM1, LRRN2, HEBP1,
SNAPC3, SCOC, R3HDM2, FBXL12, PKP2, BTBD19, RNF182, SYCE2, RGS14, SUCNR1, PRPH2, SULF2, ZNF547, CLDN23, GTF2A1L, PLAGL1, COG1, SPAG1, ATP6V0E1, FANCE, GP9, BATF3, PGRMC1, ARSI, KCNH6,
AARS2, SCLY, BLNK, NIPAL1, FGD3, RBM11, SIGLEC14, ATP6V1B1, MSI1, MSRB2, MRPL28, ATP8B4, TMEM140, RASSF9, CDC45, FAM186B, IVNS1ABP, RB1, TMEM156, CBLL1, ULBP3, DDI2, PIK3R1, MYL12B, CASS4,
FGF3, SHBG, WEE1, ASAP3, SUPT4H1, ICAM2, IVL, SLC1A1, STARD10, SH2B3, GSTK1, CA11, ASIP, PSG2, PDE7B, KIAA1671, XKR7, SLC22A13, FBF1, TMPRSS2, COCH, NDUFS8, CD9, KAT2B, PYGM,
DNM1, TMEM41A, HBZ, PBXIP1, COPS8, NFAT5, CHI3L1, SLC26A3, APOLD1, RRAGD, SERPINC1, WNT16, SASH1, RCN2, RDH11, LHCGR, USP13, SEH1L, SEPSECS, DNAJC19, RBM15, CARHSP1, NSUN6, COIL, SYNRG,
ZNF668, ZNF585A, CDK20, MTIF3, SLC44A2, PDGFRL, BID, SEMA6A, CCL15, CALML5, TRPM3, TROAP, LHFPL3, NME3, VCX2, NFIB, KRTAP5-2, LCE2B, KCNE2, LRTM2, PHF20L1, MRPS21, GPATCH8, IGF2, CAPN11,
SSBP4, CCDC88C, B3GALNT1, ZNF280B, TMEM45A, LSM3, MLH3, DEFA5, TSPAN13, INO80E, RHOD, CCDC74A, PHF19, AGBL2, BTN3A3, OMD, AK1, KCNH2, AZGP1, POU2F1, FLT1, SMARCC1, DYNC1LI2, CAPN12, CALCR,
ARL15, CNOT10, IFNGR1, CR2, HSD17B14, RAD21, TFCP2, PPFIBP1, OR2A4, HTR1D, ZC3H7A, RAD54B, ZDHHC24, TXLNG, CDK19, DGUOK, RPP25, MAP1LC3A, TMEM184B, EPC1, KRTAP7-1, HTR5A, POLG, TNP2, PLEKHH1,
GPR161, CCL26, DRC8, TTLL4, ASAH2, TRIM47, CBLN4, ANKS3, OR13H1, PTGIS, DNAJB12, FBXL5, PIP4K2A, SLC12A5, FGF22, EFCAB10, ARHGAP6, ZNF784, KRTAP13-3, MYBPHL, KRTAP8-1, NRN1L, ANKRD53, CCDC148, BMI1,
COL16A1, EEF1E1, CNDP2, ZNF607, OR4Q3, AP2M1, FAT4, SIAH3, PAX6, TSC1, TNMD, CDK1, ADCY5, APAF1, ARHGEF35, PEX14, OR8S1, CD109, HBP1, LRP4, CSRNP1, KCNA5, ICA1, STX10, APH1B,
BARX1, FLNB, PGLYRP2, CCNI, SLC17A4, ARHGAP12, GRHL2, MBLAC2, GPX5, DENND2C, KSR2, SLC38A12, TRAPPC5, TPBG, IGFL1, TSGA10IP, CDK15, CDH17, TREML1, CYP4F11, B4GALT1, TDRKH, NHSL2, ZNF625, TPCN2,
CPN2, GAB1, POMT1, EPS8L3, SF3B5, SRGN, MTA2, EFNA4, PPIAL4C, SIVA1, KLC2, SLC25A21, CKAP5, RRH, CABIN1, FEZF2, UBR1, KLK2, PTPN13, MPI, ZNF594, HUWE1, CBFA2T2, CEP70, GAP43,
NAP1L1, F2RL1, PGAP1, PAG1, ZNF654, KCNJ5, SLC5A11, C1QBP, MSMP, MRPS10, NPC1L1, PRKAG3, TMED4, DIP2B, OR13D1, CACHD1, CHMP4B, ZFPL1, MAGEC1, ZNF350, BTNL9, ITPKB, TLL2, RNF148, OXSR1,
SERINC3, TPSB2, TAS2R7, CEBPB, RPAP3, TEP1, CHRNA3, TBC1D14, ST3GAL6, SNTG1, CRTAM, APBA1, CHRD, TCEAL8, MAMLD1, KCNK1, YTHDF3, PRMT5, MBP, WFDC12, POU6F2, IRX2, OS9, CTHRC1, S100P,
SIAH2, MLNR, SEPHS1, ENTPD3, DNAJB2, MRRF, BNIP3L, SERPINE3, CHCHD4, COX6B2, NHERF2, LPL, LALBA, SRRM5, ATXN3, TMEM109, DGKD, SIPA1L1, ZNF593, INPP5D, RNASE9, TPH1, CD300A, LIMD2, APH1A,
ZAR1, CD47, THAP2, NCSTN, BCL2L11, IGBP1, HNF1B, ART3, NCF2, CYP8B1, SAMD4A, ZBTB8A, PHACTR1, CFLAR, TRH, PARP6, CDHR1, ACBD6, KIAA1755, ERCC4, CAPN9, MYOT, PLXNA4, ME3, ICAM5,
GYS2, LILRA6, PDHB, TRIT1, BRMS1L, PRLR, SLC45A4, EFNB2, CACNA1D, ZNF736, FLI1, ANXA11, LCE3C, ITPR3, TMEM164, CAMK2N1, OR2AE1, OTOR, ARL8B, PSMD7, PRPF3, ANP32E, MAP3K9, SPATS2, MTMR4,
GRB10, RIMS3, CETN3, ALOXE3, COLEC12, CYP4F8, TMOD4, ARGFX, MYL6B, EPOR, GH1, SNRPE, MRPL50, SNX24, AFAP1L1, CRISP1, ECHS1, FOXE1, TNFRSF11B, MECP2, SLC2A12, CLDN17, ELMO2, CXXC5, FADS6,
SPRR2B, ADAT2, HERPUD2, SLC8A3, SHISA3, ASAH1, GDPD1, AQP7, STT3A, HBEGF, AMPD1, NDUFA5, SRL, ZBTB45, PDC, IWS1, NRIP2, STAG3, SYDE2, PKN1, FBXL20, SH3GLB2, COX6C, ANGPTL2, HOXD11,
COQ6, FBN3, RHOBTB3, RAB6C, KCTD3, TCEAL1, HMGXB3, PCDHAC2, FAM53B, RAD52, PEG10, RUFY1, CACNB3, ANKRD35, YIPF4, KIF5C, HSH2D, BMP2K, STIM1, ZNF616, EGFLAM, PGD, COL15A1, CENPV, LHFPL2,
POLE4, IGFBPL1, JRK, KLRF1, RNF40, SLC25A28, THOC2, DBN1, NR1D2, PLD1, DLG5, CRTC2, DYDC1, CNPY2, SLC17A7, IGFL3, SLC25A35, CD1D, DNLZ, SIGLEC7, KLF6, CD180, CCL3, ZGLP1, OR13C3,
MAPK8IP1, TARBP1, OR4K2, ZNF71, FASTKD2, MAP7D1, MANF, HORMAD1, FBXW11, TBC1D22B, ZNF19, GPC6, SKAP1, SNRPC, VDR, PILRA, SPDYE6, LDLRAD2, PSMC3IP, RNF115, KIF14, ASB16, OTUD7A, CFTR, RANGAP1,
CCDC18, CT45A5, LRRC69, RAB17, PIF1, MAP3K5, LRRC28, PLA2G3, RAB11FIP5, BARX2, ZNF737, CYTH3, ZNF395, SH2B1, SCARB2, UGGT2, CACNG8, CAV1, PTH2, RHAG, LOXL2, KCTD10, MAN2B1, SLC6A2, SNRNP35,
MRGPRX2, DNAJC10, WDR64, CSRNP3, ACRBP, PITPNB, SACK1B, AGAP5, MAPK13, GULP1, TIMM10, FBXL22, ESR2, TYSND1, TGFB3, KRT6C, MUCL1, HTR3C, CALU, SLC2A11, ACOT1, TMEM168, IRF2BP2, IL5RA, HOXA1,
HLA-DQB1, FOXF1, GPR146, FAM53A, LIPM, TPSAB1, ARL1, TSPAN6, PYDC2, VHL, PON1, ENTPD5, UHMK1, TAOK2, ZNF804B, RARB, MAMSTR, STAU2, KDM1B, PLEKHF2, RLBP1, OR6C74, GTF2B, SPRYD4, AMZ1,
HYAL1, HIPK2, LPAR5, FXYD2, GMCL1, ST6GALNAC6, FAM163A, ADIPOQ, PAX9, KRT1, LCE3A, SMAD5, NMBR, CDKN1A, HNRNPR, KIAA0586, TGM3, DYNLRB2, CHRNB2, TNFRSF21, NAIF1, TMEM170B, FCER2, DNAJC1, CHPT1,
ZNF814, ESR1, SLC6A17, LGI1, NCR1, NKX2-5, CLDN1, ETHE1, CEP120, TMEM61, RNF157, KDM2B, GPD1L, ZSCAN16, PLSCR5, SV2C, WDR18, CAMKK1, TRMT11, FAF2, ANKRD2, ZNF334, MYO18A, NT5DC3, FILIP1,
BCCIP, ESX1, GPRC5D, ADAM12, PDCD2L, BCL7A, PCTP, SLC30A2, DTWD2, SYTL2, MLKL, CPA4, CTSF, FAM163B, SLC15A2, NOL9, SLC2A3, TXNDC5, GRM3, HS6ST2, ZMYM4, FAM13A, NAA16, NUP210, BST2,
RUSC2, CDHR3, DPEP2, OTUD7B, CLDN20, CCDC60, PDIA6, MITD1, SMO, SCTR, GSDMB, GRIN2D, FBXO46, DMXL1, KBTBD7, RAB35, HYAL4, GLS, SYNC, INPP5A, ACER2, LGR6, FXYD4, SMC2, DDX23,
RCAN3, ZNF324B, SYPL1, GATA1, LIMS3, GM2A, TIE1, PI4KB, FAM76B, CNTN1, CHCHD1, TPI1, PNPT1, BICD1, P2RX5, PNPLA1, VSX2, INMT, TRMT61B, XKR5, PVRIG, GAL3ST1, MCPH1, FRRS1, CA14,
ABI2, MDK, AHR, NPVF, ESRP1, AP1M2, TLR7, MAEL, MYSM1, CSAD, NGF, LRRC15, MBTPS1, FOXRED2, TXN2, CD22, CDV3, BRAF, GFOD1, NEUROG1, CDC34, EYS, TRIM50, PTCD1, EPHA1,
LAMB4, MTUS1, LGALS9, EIF6, SLFN11, SRBD1, ZFHX3, CHEK1, KCNQ4, CAST, NCOA2, TUBA1C, PSMD2, MSI2, CHST15, FMO2, CEACAM8, GPR143, GZF1, CPZ, SNX2, SOX13, ATP1A1, PITPNM2, MIF,
RAVER1, OSBP, PCM1, POLR3E, RHOQ, SKIL, URM1, GPR55, CDC42, HIVEP3, ESRRB, ZNF768, LIMS1, PKDCC, LEAP2, EBF1, TRIM59, PDE8B, PSEN2, POGK, UGT1A1, SLC16A1, RFX8, CTSW, ARFIP1,
LRRC4, MUC13, HSPH1, N4BP2L2, SERPINA3, SH2D6, ART5, SHROOM1, KCNC2, KLHL27, SLAMF8, DSE, CHUK, TBC1D12, ARHGAP18, NRG4, MMACHC, COL10A1, TNNI1, KIF1A, SLFNL1, SDSL, FANK1, ZNF175, GLCCI1,
ZHX1, DKK1, GNAT2, SAMD9L, ARL8A, RFPL4A, IQSEC1, TOP2B, FSD1L, TMC3, VILL, ADAMTS20, SLC35H1, FASLG, STXBP1, CYC1, TCEA1, PLEKHO2, IL31RA, PELI3, ANKRD26, GPR78, LRRC37A3, POLA2, FOLR3,
RSPO1, RBP7, DNTTIP2, MCOLN2, TRMT2A, AFAP1, PGPEP1, GAS2L3, AUH, LGALS7, NR5A1, OXTR, IRS2, DUSP10, SHOX2, MMRN1, PAFAH2, DNAH1, BPHL, FBLL1, MTCH2, SP9, MAGIX, CFHR2, PPIAL4E,
CNGA4, BACH2, USP49, CST6, POLR3C, FAR1, LRRC27, DRD5, IFT70B, ARHGEF15, GMFB, OR9K2, SYCE1L, TTC39A, RAB43, ADAR, KCNJ15, SAMSN1, TTYH2, NOD1, KRT71, ELF2, ARF3, TRA2B, FCHO2,
FKRP, LIPT2, SMARCA2, EIF2B3, DIO2, LCMT1, PPP2R5E, ITGB4, RAB32, MTA3, CES1, SYN2, DUSP14, OST4, FBXO43, RPS6KA5, KIFAP3, ADARB1, DRC2, ULK4, CHCHD5, KIF1B, HELLS, SAE1, TLN1,
PDAP1, CDKN1C, ZNF415, RANGRF, MCF2L2, FBXO33, DUS4L, CMPK2, NRAP, STIL, BLOC1S2, CCDC69, ZNF575, RBM4, PAICS, SBNO2, CRELD1, NXPH3, TUBG1, EXOSC1, EDEM3, COL12A1, ARK2C, CEP350, TEAD4,
SESN1, AKAP1, PHKG2, EIF5B, GJA9, SIGMAR1, CTTN, PRR7, PALLD, PUM2, CLDN15, CARD9, RPL27, PABPC4L, ERG, APPBP2, RTN4IP1, SLC22A9, TBC1D10A, CYP3A43, KLF11, UBASH3B, NEIL2, GTF2E2, DCST2,
S1PR5, ASPG, ACAD11, ATG5, LGALS3BP, BAZ2A, C1QL4, ETV7, FEM1B, XPNPEP1, KCNJ2, B4GALT7, ANO10, KRT7, IFI27, SNED1, ZNF608, IGSF3, PHKA2, ZBTB24, ALAS1, ZNF677, ATP2C2, PDZD7, INPP1,
SH3YL1, ABHD3, RSPH10B, PRODH2, HPSE, APOBEC3F, NBPF1, ARHGEF5, ZNF843, GPR83, MYL12A, LIMK1, IFT81, TXNDC2, ARMC2, ZBED6, RAB11FIP1, NEK9, THRB, CYB5R5, ANKDD1A, SUSD1, GADD45G, CASP8, RORA,
SSTR2, GLIPR1L2, ZNF484, SFTPB, UBR2, OAZ2, BAG3, AGGF1, GFM1, PON3, TEX14, MRPS18A, RPL10A, ADAM20, GABRR1, ETV6, SP6, TIMD4, KLF2, CLCNKB, NFE2L1, ZNF432, RNF17, NETO1, AGRP,
IL1A, PRELID2, ITGAX, KCNG4, IL1RN, CRAT, NPEPL1, SLC22A14, PIK3C2A, ACOT7, TBC1D13, DNAJC28, PITPNA, DNAJC5G, MPP1, PIGV, ANKRD9, TDG, PPP1R15B, MYB, GFI1, SLC25A19, HEMK1, FZD9, NRCAM,
DNAL4, KRTAP23-1, SYT10, DNAJC8, TASP1, ZBTB43, TCTN1, CIB4, CLCC1, RTP3, EHD1, RPRML, KLK12, ADH4, FNBP1L, TAS1R2, DIABLO, NBN, INHBE, SIGLEC6, CHID1, KCTD21, OR8B12, OR10G2, PPP1R12A,
GDAP1, ISLR, RCC2, NDUFA6, NRXN3, FABP9, SLC35B4, ZNF480, KCTD19, SPARCL1, OR2A5, ANGPTL1, S100Z, DDX28, GAS7, ATOX1, CTTNBP2NL, KLHL35, ZNF711, PURB, GPBAR1, ASPN, GLIS1, FBLN5, ASTL,
ASB8, CCDC81, TMEM54, FAM135A, FLT3LG, OR4L1, SAP30, EIF5A2, CACNG4, RYR3, ACADS, EML1, KAT2A, WNT5B, LONRF3, BAIAP2L2, CPPED1, ETS1, LIPA, TTL, CPM, LAMB1, MRPS16, LAMB3, NSMCE1,
DMRTA1, CDH20, PTGS1, CITED2, PINX1, MAP3K3, PTPRG, KRT32, STAT2, ADRA2B, CYB561D1, SUCLA2, DNASE2B, TARM1, SLC7A14, RHOC, CA4, NTRK3, IGF1R, SNRPB2, AMD1, OXA1L, UGDH, ARCN1, SLC2A14,
BLVRA, OASL, ERMP1, SMOC1, CIRSR, TRANK1, DPPA4, REN, SMAGP, TMED5, OR4K5, LEMD2, ASTN2, DICER1, FGFR1, DCAF4, TAF5L, LYSMD3, SH3BGRL3, EDN3, FANCF, SERPINE2, BRD3, G0S2, GOLGA6L10,
FAM169A, MYC, PPARG, ARL4D, GPHA2, RHBDD2, PRDM15, FOXC1, NGDN, XKR8, MYO1H, SLC25A3, UGP2, ANKRD46, ABCC10, ZNF217, ASAP1, TRIM6, FBXO5, ARL10, IGF2BP2, EIF3L, ESD, TFPI, MORN2,
C2CD2, RGMA, WWC1, PARP4, DST, HEATR4, LGALS14, P2RX1, MYO16, FGL2, WNT2B, ZNF283, MME, CDC42EP5, PRRT3, LMOD3, TFPI2, KAZALD1, ANO2, ECEL1, EPAS1, DBX2, ELOVL7, CHMP4C, TMEM179B,
TFEC, KCNMA1, SRC, TMEM64, NFKB2, ZDHHC17, CA10, HABP2, KDM5A, LEP, SNAI1, RAB6B, EXT2, DBP, TMEM202, RNF220, CLEC10A, PHLDB3, PLSCR3, HEATR6, NIPSNAP1, ZNF227, TMEM132A, CBS, SCRN2,
RAP1B, CCL16, PLEKHM2, UBE2V1, APBB2, MED9, SOX3, MAGEA2, CISH, TMEM123, OPA3, HTT, CCDC66, RUMY2, SBK2, RPL22L1, HAP1, GRB14, NOL7, RBM33, TCEAL4, KLK13, PRDM2, PCCB
